# Polr3b (polymerase (RNA) III (DNA directed) polypeptide B)

Organism: Mus musculus
Source: RegNetwork

Targets (69):
- Polr3k (polymerase (RNA) III (DNA directed) polypeptide K)
- Brf2 (BRF2, RNA polymerase III transcription initiation factor 50kDa subunit)
- Polr2f (polymerase (RNA) II (DNA directed) polypeptide F)
- Gucy2f (guanylate cyclase 2f)
- Polr2e (polymerase (RNA) II (DNA directed) polypeptide E)
- Ssb (small RNA binding exonuclease protection factor La)
- Polr3h (polymerase (RNA) III (DNA directed) polypeptide H)
- Nme3 (NME/NM23 nucleoside diphosphate kinase 3)
- Zfp143 (zinc finger protein 143)
- Pnpt1 (polyribonucleotide nucleotidyltransferase 1)
- Nfib (nuclear factor I/B)
- Ak3 (adenylate kinase 3)
- Ctps1 (cytidine 5'-triphosphate synthase 1)
- Bdp1 (B double prime 1, subunit of RNA polymerase III transcription initiation factor IIIB)
- Ntpcr (nucleoside-triphosphatase, cancer-related)
- Adcy2 (adenylate cyclase 2)
- Nme4 (NME/NM23 nucleoside diphosphate kinase 4)
- Snapc2 (small nuclear RNA activating complex, polypeptide 2)
- Nudt2 (nudix hydrolase 2)
- Gucy1a1 (guanylate cyclase 1, soluble, alpha 1)
- Tbp (TATA box binding protein)
- Pklr (pyruvate kinase liver and red blood cell)
- Brf1 (BRF1, RNA polymerase III transcription initiation factor 90 kDa subunit)
- Gucy1a2 (guanylate cyclase 1, soluble, alpha 2)
- Snapc3 (small nuclear RNA activating complex, polypeptide 3)
- Adcy7 (adenylate cyclase 7)
- Polr3a (polymerase (RNA) III (DNA directed) polypeptide A)
- Gucy2d (guanylate cyclase 2d)
- Gch1 (GTP cyclohydrolase 1)
- Polr2k (polymerase (RNA) II (DNA directed) polypeptide K)
- Adcy1 (adenylate cyclase 1)
- Entpd1 (ectonucleoside triphosphate diphosphohydrolase 1)
- Npr1 (natriuretic peptide receptor 1)
- Adcy5 (adenylate cyclase 5)
- Nme2 (NME/NM23 nucleoside diphosphate kinase 2)
- Polr2h (polymerase (RNA) II (DNA directed) polypeptide H)
- Entpd2 (ectonucleoside triphosphate diphosphohydrolase 2)
- Nme6 (NME/NM23 nucleoside diphosphate kinase 6)
- Polr3e (polymerase (RNA) III (DNA directed) polypeptide E)
- Adcy6 (adenylate cyclase 6)
- Ctps2 (cytidine 5'-triphosphate synthase 2)
- Gucy1b2 (guanylate cyclase 1, soluble, beta 2)
- Pkm (pyruvate kinase, muscle)
- Entpd3 (ectonucleoside triphosphate diphosphohydrolase 3)
- Polr3d (polymerase (RNA) III (DNA directed) polypeptide D)
- Gucy1b1 (guanylate cyclase 1, soluble, beta 1)
- Polr1c (polymerase (RNA) I polypeptide C)
- Gucy2c (guanylate cyclase 2c)
- Adcy3 (adenylate cyclase 3)
- Gtf3c1 (general transcription factor III C 1)
- Nme7 (NME/NM23 family member 7)
- Gtf3c4 (general transcription factor IIIC, polypeptide 4)
- Itpa (inosine triphosphatase (nucleoside triphosphate pyrophosphatase))
- Gucy2e (guanylate cyclase 2e)
- Lzts1 (leucine zipper, putative tumor suppressor 1)
- Snapc1 (small nuclear RNA activating complex, polypeptide 1)
- Mocs1 (molybdenum cofactor synthesis 1)
- Adcy9 (adenylate cyclase 9)
- Nme5 (NME/NM23 family member 5)
- Polr2l (polymerase (RNA) II (DNA directed) polypeptide L)
- Nme1 (NME/NM23 nucleoside diphosphate kinase 1)
- Adcy10 (adenylate cyclase 10)
- Entpd8 (ectonucleoside triphosphate diphosphohydrolase 8)
- Polr3f (polymerase (RNA) III (DNA directed) polypeptide F)
- Adcy8 (adenylate cyclase 8)
- Polr3g (polymerase (RNA) III (DNA directed) polypeptide G)
- Gtf3c3 (general transcription factor IIIC, polypeptide 3)
- Npr2 (natriuretic peptide receptor 2)
- Adcy4 (adenylate cyclase 4)
